Organism: Homo sapiens
Source: miEAA, miRTarBase mature

microRNAs (26):
hsa-miR-3140-3p, hsa-miR-4279, hsa-miR-452-3p, hsa-miR-4659a-3p, hsa-miR-4659b-3p, hsa-miR-4768-5p, hsa-miR-4793-5p, hsa-miR-5193, hsa-miR-5196-3p, hsa-miR-548ag, hsa-miR-548ai, hsa-miR-548ba, hsa-miR-548m, hsa-miR-570-5p, hsa-miR-6072, hsa-miR-660-3p, hsa-miR-6817-3p, hsa-miR-6830-3p, hsa-miR-6833-3p, hsa-miR-6854-5p, hsa-miR-6870-3p, hsa-miR-6873-3p, hsa-miR-6875-3p, hsa-miR-6891-3p, hsa-miR-7110-3p,
hsa-miR-942-5p

microRNA set: PCDH17
